# Inappropriate behavior

Organism: Homo sapiens
Source: Enrichr library DisGeNET
Set type: genes associated with a disease
Resource: https://www.disgenet.org

Genes (12):
C9orf72 CHMP2B DCTN1 GM2A GRN MAPT PRKAR1B PSEN1 SQSTM1 TMEM106B TREM2 VCP
